# CTCF BCELL HG19

Organism: Homo sapiens
Source: ChEA3, ENCODE ChIP-seq library
Content: genes bound by the factor in one ENCODE ChIP-seq experiment

Putative targets (1825):
GGPS1, SEPTIN7P2, FAM111A, XPO1, MCM8, NDE1, COA5, TOMM7, VPS25, UBE2L6, ACVR1C, MRPS10, PSMA3, VWA2, RNASE8, ENDOD1, TASOR2, RPS10-NUDT3, TTC21A, DELE1, SRSF9, CHCHD1, RCAN2, RNF215, SPAST,
RAD1, TCTN3, EFHC1, WDR5B, LRRC8C, IL10RA, MRPS15, GDI2, ZSCAN12, CENPU, HERC3, ITGB4, POU2AF1, CCDC142, DRAM1, EIF2B4, RMDN1, RFC1, CNNM3, PCDHB12, SNX7, ZFP64, GUSBP4, DHTKD1, ISOC1,
DLST, TCF12, POFUT2, TTLL11, NXPH4, NIPAL2, FKTN, TLN1, CALB2, SGCE, APBB2, EP300, NCAPH2, MED25, GPR107, ZER1, GFPT1, RAB21, WASF2, CTSC, CD80, GPR132, CAND2, MAT2B, MREG,
LSM11, SELENOV, UQCRC1, GGNBP1, HOOK2, ZNF646, B3GLCT, ISG15, CWF19L2, HTR7, UBAP1, IFIT2, MYO19, COG3, HMGN3, NDUFS3, PPWD1, NFKBIA, ARL2-SNX15, STK17A, KLF8, SLC30A1, RCAN3, TSTD2, NGLY1,
NOCT, PLPP3, EIF2D, GCH1, RHBDD2, HIRIP3, SLC25A51, GGCX, ARL8B, ZNF337, RNF138P1, NOB1, ACAT1, AANAT, INO80B, ENPP4, FITM2, ZNF266, P2RY14, NOL11, HMSD, RWDD2A, IFT57, CDK5RAP3, RNF167,
ST20, MTR, RNASEH1-DT, E4F1, SCNM1, INTS9, GSTCD, TATDN2, GOLIM4, ZBTB33, KIAA0319, CHAMP1, DYNLT2B, GOT2, CDK2AP2, ZNF605, RNASEH1, POLE3, CHMP7, LINC00526, MRPL38, TBC1D14, EIF2AK3, KAT6B, BCKDHB,
VDR, TRMT10C, ABCD2, SELPLG, AAAS, CCDC7, CTPS1, ZMPSTE24, PUS7, GLOD4, DIP2B, RYBP, MKKS, FTSJ3, ORMDL1, MOB3B, ZKSCAN7, TBC1D19, HBEGF, ETFA, TMEM120A, SCN2A, SLC7A6OS, NPHP4, PRKCG,
SEC31A, CSE1L, IQGAP2, DDX17, VPS13B, EPRS1, ABCB7, NUFIP1, ANXA11, RGS1, TCHP, H1-5, ZNF419, PIGO, SDC1, TOR1AIP2, H2BC8, CAPN1, EML5, CD58, EIF1B-AS1, SEC13, CEBPZ, P4HTM, HSPH1,
SYNGR4, ATG16L1, MIR22, RAD21-AS1, TMEM223, GUCY1B2, EPB41L2, MIR639, CCNG2, LMBRD2, GSTZ1, GPKOW, ASNS, CPE, RFK, CEBPA, FHIP2A, MIR484, DYNLT1, REXO4, TCTN1, PSMD12, RPS23, RCAN3AS, PMPCB,
KLHDC2, TOM1, NR2C1, RPL26L1, HCG11, DERA, TRIB1, NDUFA5, PTPA, GDE1, SPATA20, COMMD1, CREG1, RFT1, PDE6D, SYN1, ANAPC4, LAMTOR5, SMCP, ZC3H6, MFGE8, TMEM59, MAN1B1, ZNF785, NOC4L,
RPS6, LY9, UBE2Z, RPS27, TBK1, POLR2J4, WIF1, DNAJC13, PIEZO1, ZNF143, FAM50B, GTSE1, ZNF638, APEX1, KCTD10, NUP62, DCUN1D5, ANKRD44, HCST, KIF15, CPNE3, COQ10A, RCBTB1, KRABD5, NUDT16L1,
PIGW, ZNF528, PUM1, MIR636, PTGER1, AFG2A, HIBADH, CENPV, TMEM107, ATG5, ITGAL, STX18, AFF1, NCKIPSD, NCEH1, SMTNL2, FYN, ATG4C, DNTTIP2, MBNL3, PIGT, HEATR5A, HCFC1R1, COPE, H4C4,
TMEM208, CRYL1, N4BP2L1, ANAPC7, CRKL, CPSF2, TAF2, CASK, GPRC5B, CCDC83, SNORD111B, POC5, CTR9, TUBB4B, PRPF18, MIR2277, ARHGEF18, ZNF284, ACADM, IQCH, BBS4, INTS6, EXOC6B, POLR2J, TBC1D22A,
TUT1, CASP7, MIR4515, ELMOD3, PTPRK, NDST2, TP53TG1, CLCF1, DRG2, ARMC12, UBOX5, CALHM2, GPR161, RAB11FIP2, MYO1D, UNC50, AKAP17A, TBC1D2B, CLTC, RWDD3, INO80B-WBP1, ANKRD6, HTT-AS, ZMYND12, MRPL12,
GUSBP1, COMMD6, STT3B, ATXN7L1, VAC14, PRMT7, CBLL1, RARS1, CCDC15, ERLEC1, POLE4, ESD, CADM1, DENND1B, ULK3, SIRT5, ACTL8, POFUT1, SLC35E2B, FAM66D, CASP8, PPP1R13L, PRIM1, NDUFS4, SLC30A5,
SHLD2, LRR1, PKD2L2, TINF2, INSM2, BEND5, ERCC6, RAB5A, THSD1P1, PELI2, RGS20, ANKRD34A, MRPS2, PDIA6, AKR1A1, ALKBH8, THOC5, MTBP, CGB1, GUCY2EP, COPS4, FANCI, SLC39A1, MRPL47, TTC27,
ATOX1, PFKFB3, NLE1, FBXO47, XYLB, FGFBP2, PSMB5, METAP1, ZNF740, RAB14, ORAI3, POR, EHD2, ABHD5, SF3A3, COIL, MRM3, POLDIP3, MGAT2, GPR176, RNF6, XRN1, PSMA3-AS1, DNLZ, TECR,
ZNHIT1, INKA2, DENND2C, GJA3, TMEM41B, MYNN, WHRN, NIPA1, TRMT2A, ZNF585A, RNF146, PTGES2, ZNF781, ABI1, FLT3LG, TXN2, NBPF10, SLC25A5-AS1, SERPINB9, SLC22A5, MIR155HG, MIR100HG, API5, IL6, KRTCAP2,
TNS3, COQ4, SSBP1, SNHG15, BLM, SLC16A9, CHAC2, DYNLRB1, ADPGK, CLUHP3, CACNG7, ASB7, TIMM10B, DGCR6L, TRPC4AP, PIR, GHDC, TRAPPC11, DPEP3, GSTP1, SLC25A48, DLGAP5, CDC23, DRG1, STYK1,
KLHL11, TUBBP5, IKZF5, ZNF490, KBTBD7, LRRC42, MFAP3, TOP3B, SNRNP35, CRACR2A, BLOC1S5, DUSP12, MNMIP1, SPOCK1, ACTR6, SKIC8, MEAF6, RNF115, ARMC5, CSAD, ATE1, GATAD2B, ARF6, UQCR10, CEP57L1,
ZMAT3, EPM2A, MSMO1, CIITA, ANXA7, DDX51, BCR, ZNF211, ZNF33B, ZFAS1, PATL1, PPP1R36, ZNF256, CNBP, ZXDB, MIR3939, OCRL, LBR, POLR3D, NIF3L1, BOLL, TLR2, HARS2, ZNF180, DHX37,
DUSP11, USF3, PLPP6, RABL2A, KBTBD4, TMEM106C, NCBP2, TAF1C, AKIRIN2, GTF2B, POLR1A, SREK1, DNAJC27-AS1, BLOC1S5-TXNDC5, NCOA4, FA2H, MYO9A, NEK4, EXOC1, TMEM150A, ANAPC1, UBE3B, HAUS6, SLC60A2, RPL7L1,
SDHC, SPRED2, TRIM37, TRMT112, NRROS, BOLA3-DT, REXO2, PINK1, LPCAT1, KIF21A, RPL41, ANKRD54, STAT1, BOLA3, MDC1, STIP1, SNORD32A, MCOLN2, SLC35G2, SERINC3, LRSAM1, DNMBP, TIAL1, DDX60L, ZXDA,
MINDY2, ZNF761, STEAP1, CCDC82, EIF3G, ZFAND5, MCF2L, ZNF83, RPL22L1, SV2B, SNU13, HSPA13, POLR2H, BTBD6, POLR3B, TFPT, RETSAT, BANF1, SKP2, POLR2L, AP4E1, DPY19L2P2, RSPH14, PRMT9, ZNF181,
GUK1, ALDH3A2, NCOA3, TLR6, DEPDC4, ZNF814, GPRIN1, TIMM9, PHPT1, ZRANB2, MMS19, ARPC2, ZNF709, PSMD13, POLR3GL, ZNFX1, SNCB, HIGD2B, IBTK, RAB3IP, IQCB1, CRPPA, ACP2, H3C10, VPS13C,
SNAPC3, ZNF232, HYCC2, WRAP73, DNAL1, RRP15, DNAJB4, KCTD18, LAPTM4A, PAK6, RFFL, UBA6, ZFP41, SLC4A2, LYRM2, FKBPL, SF3A1, TEX22, CAD, ZNF317, SLC19A2, CLDN6, KLHL27, RWDD4, THYN1,
TSNAX-DISC1, KIAA0513, RTTN, NAE1, TMED7-TICAM2, TMBIM6, ITPKC, NFXL1, GLB1L, ERGIC2, EPN2, EXOSC1, DYNLT2, HES1, NOL7, PCDHGA11, STARD10, ZNF114, STEAP1B, SH3GLB1, HSPA4, TANK, SRRT, PTBP3, ZNF841,
CCNI, ITGA10, GTF2E2, FLRT3, SRP14, SOCS4, RAB7A, CEP152, GFM1, NUP160, TRMT11, PRDX3, PDZD9, ZBTB45, ICE2, CBLN2, EPSTI1, VPS41, LTN1, SRRM3, BTBD1, EPM2AIP1, ZNF45, MAPT, CREBL2,
RANBP9, EIF4E1B, PCNX1, C1QL4, ALG13, USP9X, POLR2F, CREM, ZNF689, TCEANC2, GORASP1, PIH1D2, MIMS1, CEP20, SH3BGRL3, ZNF79, RPRD1A, ERGIC3, TDRKH, IFT38, NAAA, TBC1D1, ACTR3B, LIX1, IRAK2,
TPD52L1, CDC123, STARD3, KCTD20, RNF224, MAP3K20, MRPS33, ITGA6, CHCHD5, SLC35E3, DPH3, OXTR, CDS2, EEF1AKMT2, MRPL40, SMARCE1, PPP6C, NKAP, PYGO2, NUCLEOLIN, WBP2NL, CEP78, ZKSCAN2, PEX16, PIK3CD,
DPF3, RXYLT1, CT45A1, GNPAT, SCO1, LTV1, CCDC121, SNW1, CNPY1, ALOXE3, FGD6, TCERG1, KYAT1, PPT1, ROCK1P1, ZSCAN2, WNT9B, METTL2A, MMP10, DNMT3A, RAD54B, ZNF527, RACK1, HSD17B6, MMAA,
TBP, RPS29, COQ10B, IL17D, FMNL2, LIPT2, TK1, DTD1, SCAMP2, ACYP2, PRKAG2, LANCL1, PSMB1, RFWD3, FAM133B, APPBP2, CRTAP, KIAA1143, CFAP251, ING2, COX16, RAD51D, SNRNP40, DNAJC28, RINT1,
INCA1, TMEM62, CCDC107, ZNF671, MYC, ABR, RASGRP2, COG8, ZNF343, MIR4729, SNHG5, CPNE4, ATP5PD, CSTF3, PDIA4, H4C1, VPS11, EXPH5, RUSC1-AS1, RPS10, HTR1E, STX6, RNF32, STK16, SH3BGRL,
WDR27, METTL3, HERPUD2, ACADSB, RFXANK, C2CD5, CCDC59, MIR1281, ERMN, BBIP1, ZNF440, MRPS25, NFS1, SF1, MAPK14, MIR148A, SCARNA2, VCPIP1, WDHD1, IFI27L2, MAT2A, SETD1A, RALGAPA1, TFB1M, ID1,
CA5B, TRIM61, SLC2A11, CXCR5, CBY1, STAM, COPS2, RHOBTB3, MED26, PSAP, PPP3CC, ZC3HC1, FKBP1A-SDCBP2, ACCS, AGGF1, DZANK1, LRRTM3, AAMP, RBBP8, KCTD19, ZKSCAN8, NKAPP1, BBS2, RNF114, WSB1,
THAP7, TIMP2, TMEM272, ITPA, TMEM170A, RNF41, PALM3, AAGAB, ARMC10, CORO1B, ABCB9, HARS1, MINDY1, NEDD4, CREB3, TMED3, SREK1IP1, RUFY2, ELMO2, ZNF260, MNAT1, FBXW5, CAT, ZC2HC1A, RARS2,
VCF1, PRR7, TRA2B, TOMM40, DNAJC9, AP3M2, EI24, GRIK4, RBBP7, MON2, RERG, ZNF34, FYRD1, CCDC14, POLR2J3, ANKFY1, NEK9, TAF5, MYSM1, NDUFB1, EXOSC8, RIC8A, MBIP, ACBD3, SEPTIN2,
ZNF385A, GJC3, FAM66C, RAB26, POLR2C, PPP1CB, ZBBX, TMEM192, TMEM18, IFT43, UACA, INPP5D, NDUFAF4, NHLRC3, PGAP3, SNAPIN, ATP10D, TP53BP1, DHCR7, GEMIN7, GTF3C4, ZBED5, MS4A1, PDIA3, SEC23A,
JAGN1, MIDN, PTPN1, UPF2, BRAP, LMBR1L, GYS1, SLC25A15, TIMELESS, CGRRF1, DHFR, CRTC3, PDK2, PPIG, POP1, EDC3, MIR31HG, GPCPD1, MRPS17, AKAP10, LPAR2, MIR4741, KIF2A, B4GALNT1, PCP4,
POMT2, RAB3GAP2, CDCA8, NXPH3, ANKRD49, SNORD2, TSTD1, CYRIB, SCRN2, IER3IP1, DNAJC27, CD82, PCYOX1, GTF2F1, RNASEK, PPIF, ENTPD6, VPS54, RPS4X, HACL1, ZBTB49, ZNF655, ITGB7, GTPBP10, ATP5ME,
EIF2B2, PCDHGA12, EIF2S2, MCUB, ZC3H14, POLB, LINC00240, AGBL3, KCTD7, DBT, FAM3C, PDLIM2, CCDC97, ATXN7, CDKN2C, PCDHB7, COQ7, DGAT1, ZDHHC7, TMEM164, UQCRFS1, CEP104, ZC3HAV1, SEMA7A, TPCN1,
KHDC1, DDX46, ABHD1, SEMA4B, ASB8, OAF, DGCR6, NSMCE4A, GPATCH4, UBR4, DIAPH2, EMC2, SCLT1, DOCK2, ATP6V1E1, PPP1R37, NDUFAF1, CFDP1, LZIC, INO80D, SLC37A2, POFUT3, TMEM185B, MARS1, KRIT1,
ATP5F1B, HMGN4, PAK2, DDOST, SLC9A6, CDC27, CETN4P, SCFD2, GLB1, KANSL2, SEC61B, SRSF3, ZNF649, CUL5, EHD1, STOML2, FAM8A1, EEF1A2, FAM204A, SDCBP, RNF39, TMOD4, CCZ1, CSRP1, WASL,
TRIM24, CYB5D1, CBR4, FAM161B, MOB2, NAA20, BCAT2, SLC37A3, FOXP1, TRPC2, PIKFYVE, RPL12, GART, SMARCA2, EIF4A2, POMP, ZFP1, RPS9, H3C1, CENPE, CDC50A, ZNF589, C1RL, APBB1, NIFK,
TEN1, BECN1, IFI30, LINC00471, SYN3, KIF5A, TIAM1, AKIRIN1, POLD1, RPS27L, SDHAP3, NPRL3, ZNF746, AZI2, ALG2, NUDT2, UBL7, NTRK2, CROT, GRWD1, XBP1, SLC38A11, PIP5K1B, MRPL19, ZDHHC6,
ZNF136, PPP4R3B, GSTM1, PTPRE, IFI35, CHEK2, ICAM1, ZNF565, NCSTN, GCHFR, L3MBTL3, HAAO, NOL9, RPL5, R3HCC1, SUCLG1, NOMO3, INPP5F, HIBCH, ADAM19, KRCC1, EDAR, RNASEH2A, HSPA14, ANKRD2,
AEN, AQR, KLHL6, SNAPC1, TP53I11, PRAME, NKIRAS1, HDAC11, RPL18, RRS1, ZNF622, H4C8, ZNF835, LDB1, CDC25B, LCORL, FCHO2, ARMCX5-GPRASP2, ARV1, TLCD1, IFT81, CEP83, EIF4A3, SLC35B4, ZNF627,
ACSL6, CLEC2B, NAP1L1, CDC37L1, B4GALT1, TPTE2P1, RABL2B, CASC3, AMN1, NMU, SNX14, PPP2R3C, RNF34, ADD1, EXOC5, NEAT1, SLC25A36, SDHAF1, KLF12, RALBP1, INTS12, MYO5A, LEKR1, FER, EP400,
MTIF2, MAEA, PSMD5, SHPK, HMOX1, SULF2, GRIN3B, FCSK, NIPSNAP3B, LMO1, TOX4, NLRX1, RPL36, PLRG1, MSL1, NRCAM, POLE, GNS, BTBD18, POLR1H, PCDHB5, SASS6, SCML4, UROS, CLDN1,
OPA3, DNM3, ENTPD7, TPGS2, TAB1, TMEM255B, SEPTIN7P9, SNRNP27, FBXO4, PCDHB10, NSMCE3, ZNF165, LRRC71, GFOD2, SNX3, TIPE2, POLR3F, DPM1, SEC22A, STAT3, STYX, PRDM1, TMEM50B, RNF7, NAT10,
TRMT6, PPP2R1A, EIF1AD, GYG1, NICN1, NUDT21, FNTB, HSPA2, DBR1, RPF2, EAPP, TSLIG3C, BUD31, MTCH2, HMBOX1, MRFAP1, IRF9, WDR18, ZKSCAN5, DOHH, DDX6, B4GALT3, ZCCHC8, ATP5PF, CXADR,
SGO2, TSLIG1, PICK1, KDELR2, DNTTIP1, RNLS, CERS5, SMARCD1, CABYR, TMED7, MCEE, MIS18BP1, MED28, ABHD3, MELTF, AKAP5, LXN, ZNF772, ZBED11, TUBGCP5, GNPDA2, WRAP53, ZNF271P, CDK13, TEP1,
DFFB, SEPHS1, DNAJC11, OTUD4, PSMA6, ESR1, ZNF789, TPPP3, ALKBH5, AP5M1, ZNF879, DMAP1, NOC3L, JADE1, SMCHD1, PEX12, ADGRE5, CYB561D1, RAB28, CHD9, NABP2, NR3C1, HUS1, GALNT11, ZC3H12D,
NOXA1, TMEM35B, MTX3, SLAIN2, ZBTB35, CEP120, SLC25A11, NIT1, MTHFD1L, WDR83OS, GTF2H2C, SLC27A2, UBE2N, TMEM205, NTHL1, TFAP4, FAM66B, APOL4, RAB6A, ARIH2, BOD1L1, TGOLN2, EMP3, RASGRP4, QTRT2,
SLC7A5P2, NPL, ZNF607, POLR2M, H4C9, PSMB10, PROSER1, INPP4A, CDKN2AIP, ACAD9, RRP1, UBQLN1, AACS, CLIC4, PCID2, STARD7, CSK, ZNF251, RNF103, RAC2, MB, TRAF1, MLH1, OGFRL1, ZNF75A,
MIR4651, SMC3, TMEM128, ZNF619, SPATA6, UBLCP1, AP1S3, NBR2, ENDOG, ABCC10, MINDY3, PAK4, TMEM11, IFT20, AXIN1, PIK3R3, ATG7, ARSK, HEXIM2, KRR1, SOAT1, PLEKHA2, BATF, CCDC149, DOC2GP,
SLC19A1, EIF1B, BICRA, WDR77, RIDA, MAP4K5, EIPR1, PWP1, GPALPP1, TRIM41, ZNF668, MIR449C, CMC1, KLC1, TNFAIP1, ANTKMT, KATNA1, BRF1, HPDL, ERLIN2, SPHK2, PAK1, ZFP36L1, RPL36A-HNRNPH2, CDK5RAP1,
OGFOD2, CENPP, OSTF1, UTP23, TMT1B, FBXO6, PGBD2, PAXBP1, CRBN, PRRC2C, KIF5B, NSUN6, CARD8-AS1, ACO1, ALG5, ERICH6, ABLIM3, TAOK3, RING1, CSNK1G3, ARL2, TMEM184A, PCDHGA2, LRCH1, NSL1,
SNORD104, MIR3928, UBXN2B, PRR16, GPR156, H2BC3, PPP1R14A, TOMM20L, IFFO1, SLC25A4, MED12L, MAP3K1, DCAF10, FAM162A, HEBP2, SLC9B1, NCKAP1L, NDUFA7, STEAP2, ACBD7, LRRC36, NUDT9, PHC3, ZNF564, MFSD11,
TRIP11, FANCG, RUBCN, ALDH5A1, SRP19, TSSK3, HDAC2, SEPSECS, NDUFS7, SLC9A9, NPR1, ZNF292, RP2, PRAF2, SF3B3, CSKMT, APAF1, SLC37A4, EEA1, RNF135, ANKRD20A11P, SYS1, SLC2A5, TTC32, ZNF575,
ST13, DCLRE1B, CD8A, BLOC1S6, PARP1, BLOC1S2, ZNF268, SOCS1, SLTM, UBE2D1, LRRC28, NSMAF, VPS72, PA2G4, HYKK, SH3RF1, MS4A15, BTAF1, DCP1B, DAGLB, BCKDHA, NDUFA11, ACD, PDE4A, STAM2,
EARS2, SLC39A8, IMPDH1, YTHDC2, MAP3K8, ZNF10, H2AC17, MECR, PTCD3, UBXN4, DDX27, DNM1L, H1-6, POLR1B, NT5C3A, SMCR8, ABCA17P, TPST2, STAMBP, PFDN4, ABL1, ATP6V1G2, MIR4707, F2R, ADAM22,
FASN, SNRPE, NRF1, ARL6IP6, SLC26A2, NAA38, RAB8A, TTLL1, TMED9, XXYLT1, NARS1, HS1BP3, PLEKHM3, ECHDC2, KCTD17, ZNF805, RND1, NANP, SEMA3G, CATSPER4, TMED1, COMT, IL15, OGG1, MBD2,
TATDN3, SNX18, INVS, GAPVD1, CEP192, SUPT16H, ZNF850, PDRG1, MPPED2, PRDX6, ATP5PB, DHX34, NID1, SF3B5, GTPBP4, ASB3, DRAM2, ESCO2, SHCBP1, FAM114A2, RNF185, OXCT1, PCBD2, LYAR, RNF216,
CDAN1, IFIT5, CCT4, PCDHB18P, STX12, UBN1, PDCL3, SLC25A32, OTUD3, LINC00254, PET117, ERP29, ATP6V0E2, NIPAL3, THOC2, U2SURP, NOMO1, YLPM1, MAPK1IP1L, FASTKD5, ZDHHC9, FBXO15, CCDC138, HAUS7, RPL23,
RAI1, PYROXD1, CATSPER2P1, ORC3, XTBD1, CLEC17A, SEL1L, REC8, SETBP1, SETD7, RPSA, GPATCH2, ZNF282, NUP54, TNFRSF10B, INTS4, AGAP2-AS1, ZNF497, CES3, FKBP1A, SLC16A14, ATP9B, NFKBIL1, MPDU1, OPA1,
PRDM4, BCL11A, TXNRD1, RSF1, ETS2, PIGK, STAP1, YRDC, ZNF554, ALKBH3, RPS26, PKIA, TEN1-CDK3, CENPW, NSMCE1, GTF2H2C_2, APOBEC3C, DRC2, ANKRD10, AP1M1, SETDB2, MCFD2, BCAR3, FBXW9, AFF3,
MARCHF7, VPS37C, PIN1, ZSCAN30, DDX31, TAFA2, CCNG1, PPIH, PTPRU, NEURL4, DDIT3, INSYN2B, TSG101, BUB1B, TMEM65, ZNF197, PNPLA4, FOXA3, ADAM17, THAP12, NHEJ1, EIF3D, KCNT1, PRDX2, TTLL10,
DNM1, COX7C, SLCO4A1, TPST1, FCER2, CANX, ZWILCH, MIR148B, TSNAX, ACTA2, N4BP2, TRAPPC4, DDX47, SPRYD4, AFG3L1P, NCOA5, MIEN1, TMEM33, DSTYK, INPP5B, ANKRD63, NECAP2, H3C2, EIF4EBP2, PITPNB,
BRK1, GNAS, PLCXD1, BTN2A2, FLYWCH1, LINC00339, SELENOI, PFKFB2, NTAN1, FTO, RPL29, NBEA, MARF1, DAZAP2, ALKBH2, SLC25A44, ZNF674, CERCAM, LNPEP, RBM28, TRAPPC5, VPS8, SGSM3, THAP8, PDS5B,
TTLL4, FAM168A, SNX16, NDUFB7, OSGEP, MOV10, HMGN5, TIGD7, PSMC1, SYTL1, TALDO1, WFDC10A, EIF4G2, TTC5, TMOD3, LUZP1, COMMD5, JPX, NUMB, ZNF691, NXF1, VPS36, CXCR1, SEC61G, CCNE2,
RPL36A, SND1, EZR, ZNF555, RPS8, MAF1, PTAR1, SLC20A1, NMUR1, MPHOSPH10, MRPL13, PPP1CA, PFAS, IFT46, SAT1, VPS37D, GXYLT1, RSPH3, STRADB, RPLP0, FAM171A2, DEF6, PSMA4, DDX52, THUMPD3,
PRSS21, FBXO9, SHMT2, ZNF701, RHOT2, RPRM, CIAPIN1, TRIP12, PPA2, LRRC59, GOSR2, MIR22HG, GNB1L, CENATAC, NIPSNAP3A, PDCD11, ARL1, RAP2B, BBX, TMEM41A, RMDN3, LINC00235, KDM5C, RHBDD1, RNF216P1
